# Epithelial cell, Lung

Organism: Homo sapiens
Source: CellMarker 2.0
Tissue: Lung
Condition: normal

Marker genes (63):
- PRSS2 (serine protease 2): experiment (PMID 35078977)
- CP (ceruloplasmin): experiment (PMID 34876692)
- TNIP3 (TNFAIP3 interacting protein 3): experiment (PMID 34876692)
- XBP1 (X-box binding protein 1): experiment (PMID 34330889)
- SFTPA1 (surfactant protein A1): experiment (PMID 34127431)
- ITGAE (integrin subunit alpha E): reported as CD103; company (PMID )
- IL6ST (interleukin 6 cytokine family signal transducer): reported as CD130; company (PMID )
- TP63 (tumor protein p63): experiment (PMID 34876692)
- TSPOAP1 (TSPO associated protein 1): experiment (PMID 35213222)
- CDH1 (cadherin 1): reported as CD324; company (PMID )
- AGTR1 (angiotensin II receptor type 1): reported as AT1; experiment (PMID 33707239)
- ABCA3 (ATP binding cassette subfamily A member 3): experiment (PMID 34876692)
- CD1D (CD1d molecule): company (PMID )
- ACE2 (angiotensin converting enzyme 2): experiment (PMID 34139176)
- KRT5 (keratin 5): experiment (PMID 34127431, 35078977)
- TPPP3 (tubulin polymerization promoting protein family member 3): experiment (PMID 34127431, 34603282)
- CFTR (CF transmembrane conductance regulator): experiment (PMID 34330889)
- SPRR2A (small proline rich protein 2A): experiment (PMID 34330889)
- MLF1 (myeloid leukemia factor 1): experiment (PMID 34330889)
- NOS2 (nitric oxide synthase 2): company (PMID )
- FABP5 (fatty acid binding protein 5): experiment (PMID 34330889)
- SCGB3A2 (secretoglobin family 3A member 2): experiment (PMID 34127431, 35078977)
- claudin-5: experiment (PMID 32829656)
- CD24 (CD24 molecule): company (PMID )
- AGER (advanced glycosylation end-product specific receptor): experiment (PMID 34127431, 34876692, 35078977)
- IL6R (interleukin 6 receptor): reported as CD126; company (PMID )
- TMSB4X (thymosin beta 4 X-linked): experiment (PMID 34330889)
- CHST9 (carbohydrate sulfotransferase 9): experiment (PMID 34876692)
- EPCAM (epithelial cell adhesion molecule): experiment (PMID 31996486, 32832598, 33705361, 34049947, 34914922)
- DRC12 (dynein regulatory complex subunit 12 homolog): experiment (PMID 34127431, 34330889)
- NKX2-1 (NK2 homeobox 1): experiment (PMID 32004478)
- KRT8 (keratin 8): experiment (PMID 34603282, 34914922)
- VE-Cadherin: experiment (PMID 32829656)
- THBD (thrombomodulin): reported as CD141; company (PMID )
- SPRR3 (small proline rich protein 3): experiment (PMID 34330889)
- SERPINB3 (serpin family B member 3): experiment (PMID 34330889)
- FOXN4 (forkhead box N4): experiment (PMID 34330889)
- FOXJ1 (forkhead box J1): experiment (PMID 30554520, 31996486, 35078977)
- AGTR2 (angiotensin II receptor type 2): reported as AT2; experiment (PMID 33707239)
- PECAM1 (platelet and endothelial cell adhesion molecule 1): reported as PECAM-1; experiment (PMID 32829656)
- IFIT1 (interferon induced protein with tetratricopeptide repeats 1): experiment (PMID 34330889)
- MUC4 (mucin 4, cell surface associated): experiment (PMID 34876692)
- EFHC1 (EF-hand domain containing 1): experiment (PMID 34330889)
- MUC5AC (mucin 5AC, oligomeric mucus/gel-forming): experiment (PMID 34876692)
- KRT19 (keratin 19): experiment (PMID 33657410, 34603282)
- VMO1 (vitelline membrane outer layer 1 homolog): experiment (PMID 34330889)
- CYP2F1 (cytochrome P450 family 2 subfamily F member 1): experiment (PMID 34127431)
- CLIC5 (CLIC family member 5): experiment (PMID 34876692)
- FOXI1 (forkhead box I1): experiment (PMID 34330889)
- ANPEP (alanyl aminopeptidase, membrane): reported as CD13; company (PMID )
- VCAM1 (vascular cell adhesion molecule 1): reported as CD106; company (PMID )
- CLDN18 (claudin 18): experiment (PMID 32004478)
- CAV1 (caveolin 1): experiment (PMID 34876692)
- CHGA (chromogranin A): experiment (PMID 35078977)
- KRT18 (keratin 18): experiment (PMID 33657410, 34603282, 34914922)
- SFTPB (surfactant protein B): experiment (PMID 32004478, 34127431, 34876692)
- CDC20B (cell division cycle 20B): experiment (PMID 34330889)
- MUC5B (mucin 5B, oligomeric mucus/gel-forming): experiment (PMID 34876692, 35078977)
- CLIC6 (CLIC family member 6): experiment (PMID 34876692)
- SFTPC (surfactant protein C): experiment (PMID 31996486, 34127431, 34876692, 35078977)
- TMC5 (transmembrane channel like 5): experiment (PMID 34876692)
- AQP4 (aquaporin 4): experiment (PMID 34127431)
- IFITM3 (interferon induced transmembrane protein 3): experiment (PMID 34330889)

Cell Ontology: CL:0000066
Papers: Single-Cell Transcriptomic Analysis of Human Lung Provides Insights into the Pathobiology of Pulmonary Fibrosis. American journal of respiratory and critical care medicine 2019 (PMID 30554520) | FSTL-1 Attenuation Causes Spontaneous Smoke-Resistant Pulmonary Emphysema. American journal of respiratory and critical care medicine 2019 (PMID 31834999) | Cigarette smoke exposure enhances transforming acidic coiled-coil-containing protein 2 turnover and thereby promotes emphysema. JCI insight 2020 (PMID 31996486) | Reconstructed Single-Cell Fate Trajectories Define Lineage Plasticity Windows during Differentiation of Human PSC-Derived Distal Lung Progenitors. Cell stem cell 2020 (PMID 32004478) | Endothelial-to-Mesenchymal Transition and Inflammation Play Key Roles in Cyclophilin A-Induced Pulmonary Arterial Hypertension. Hypertension (Dallas, Tex. : 1979) 2020 (PMID 32829656) | Single-cell RNA sequencing reveals profibrotic roles of distinct epithelial and mesenchymal lineages in pulmonary fibrosis. Science advances 2020 (PMID 32832598) | COVID-19 immune features revealed by a large-scale single-cell transcriptome atlas. Cell 2021 (PMID 33657410) | Molecular mapping of interstitial lung disease reveals a phenotypically distinct senescent basal epithelial cell population. JCI insight 2021 (PMID 33705361)
